filopodium tip
Caenorhabditis elegans, Gene Ontology annotations

The end of a filopodium distal to the body of the cell.

Identifier: GO:0032433
Parent terms: is a cellular anatomical structure; part of filopodium
Aspect: cellular component
Evidence codes: IBA biological aspect of ancestor

Genes annotated directly (1):
- F54F2.7 (uncharacterized protein): is active in, IBA
